# BFAR

Organism: Homo sapiens
Source: Harmonizome dataset Pathway Commons Protein-Protein Interactions
Set type: interacting protein
Association: protein-protein associations from low-throughput or high-throughput protein-protein interaction data
Measurement: association by data aggregation

bifunctional apoptosis regulator.  (NCBI Entrez Gene Database, 51283)

Genes (18):
- UBE2K (ubiquitin conjugating enzyme E2 K)
- IFT57 (intraflagellar transport 57)
- HIP1 (huntingtin interacting protein 1)
- CASP10 (caspase 10)
- UBE2D4 (ubiquitin conjugating enzyme E2 D4)
- BCL2 (BCL2 apoptosis regulator)
- UBC (ubiquitin C)
- UBE2D3 (ubiquitin conjugating enzyme E2 D3)
- NGFR (nerve growth factor receptor)
- UBE2D1 (ubiquitin conjugating enzyme E2 D1)
- CASP8 (caspase 8)
- UBE2U (ubiquitin conjugating enzyme E2 U)
- UBE2W (ubiquitin conjugating enzyme E2 W)
- UBE2D2 (ubiquitin conjugating enzyme E2 D2)
- UBE2N (ubiquitin conjugating enzyme E2 N)
- BCAP31 (B cell receptor associated protein 31)
- BCL2L1 (BCL2 like 1)
- TMBIM6 (transmembrane BAX inhibitor motif containing 6)

Link: http://www.ncbi.nlm.nih.gov/gene/51283
